Organism: Aspergillus nidulans FGSC A4
Source: Gene Ontology annotations
Aspect: molecular function
Evidence codes: IBA biological aspect of ancestor; IEA electronic annotation

Genes annotated directly (1):
- ANIA_02508: enables, IBA; IEA

GO term: cysteine desulfurase activity
Catalysis of the reaction: L-cysteine + [enzyme]-cysteine = L-alanine + [enzyme]-S-sulfanylcysteine.
Identifier: GO:0031071
Parent terms: is a sulfurtransferase activity
